Organism: Mus musculus
Source: Enrichr library MGI Mammalian Phenotype Level 4 2024
Set type: genes associated with a phenotype
Resource: http://www.informatics.jax.org/

Genes (9):
Apoe, Bcl2, Crim1, Itga1, Kirrel1, Lep, Nos3, Nphs2, Wt1

Gene set: Mesangiolysis MP:0011430
